Organism: Homo sapiens
Source: Harmonizome dataset Kinase Library Tyrosine Kinome Atlas
Set type: kinase
Association: substrate-kinase associations from high-thorughput and low-thoroughput phosphoproteomics data
Measurement: protein expression by mass spectrometry

Genes (100):
CNOT9, GTF2E1, MAT2A, LSM14B, MCC, CHD2, DAPP1, ARHGEF40, POLR2E, CCT8, LILRB1, PLS3, LOC102725035, LILRB2, TRAF3IP2, IKZF3, OPHN1, EPB41L5, STING1, SMG8, FCRL6, UBE2E3, UBE2E2, UBE2E1, LRPPRC,
CD33, CD300LB, EXPH5, PTPRA, NFYA, THEMIS2, AP1AR, BYSL, NDUFS6, GIMAP4, ASPM, JUN, EIF3I, FCRL3, RFC5, DAB1, KCTD12, NAALADL2, PRRC2B, ARHGAP30, LY6G6F, FHIT, GTF2F2, COPB2, CD300A,
ARHGEF10, MS4A2, ARHGEF15, PARD6B, SLAMF7, TRIM25, SIGLEC9, MPZL1, RFTN1, SLCO3A1, IPO9, HINT1, BCAS2, NAA10, NAA11, SLC4A2, SH3GLB1, EML4, KTN1, LYSMD2, ZNF512, PTPRE, ARAP3, ZCCHC3, LRIG2,
KLRF1, MEMO1, CKAP4, KIR3DL2, TAMALIN, PBX2, PPP1R18, DCAF13, PSME3IP1, MOB1B, MOB1A, KIF20A, BRIX1, ARHGEF6, KCNJ4, FDFT1, PDXDC1, NDUFB5, MRPS27, RGS14, ARPC3, ORAI1, CEACAM3, NYAP2, CKS2

Gene list: CTK
